Organism: Caenorhabditis elegans
Source: WormBase phenotype annotations

Genes whose perturbation gives this phenotype (20):
- apr-1 (Adenomatous polyposis coli protein;Adenomatous polyposis coli protein-related protein 1): (RNAi) WBPaper00028436
- ark-1 (Ack-related non-receptor tyrosine kinase): (RNAi) WBPaper00004273
- cam-1 (Tyrosine-protein kinase receptor cam-1): (RNAi) WBPaper00031110
- cye-1 (G1/S-specific cyclin-E): (allele) WBPaper00004382
- dpl-1 (Transcription factor dpl-1): (RNAi) WBPaper00013412
- kin-19 (Casein kinase I isoform alpha): (RNAi) WBPaper00028436
- let-23 (Receptor tyrosine-protein kinase let-23;receptor protein-tyrosine kinase): (allele) WBPaper00001404
- let-60 (Ras protein let-60): (allele) WBPaper00026863
- lin-1 (ETS domain-containing protein): (allele) WBPaper00005344; (allele) WBPaper00006388; (allele) WBPaper00026863
- lin-12 (lin-12/Notch intracellular domain): (allele) WBPaper00036467
- lin-15: (allele) WBPaper00026863
- lin-15A (Protein lin-15A): (allele) WBPaper00005344; (allele) WBPaper00026863
- lin-15B (Protein lin-15B): (allele) WBPaper00005344; (allele) WBPaper00026863
- lin-17 (Frizzled-4): (allele) WB:WBVar00089659
- lin-3 (EGF-like domain-containing protein;Protein lin-3): (allele) WBPaper00040630
- lin-31 (Protein lin-31): (allele) WBPaper00026707
- nath-10 (RNA cytidine acetyltransferase): (allele) WBPaper00040608
- pry-1 (Axin-like protein pry-1): (allele) WBPaper00026863
- sur-2 (Mediator of RNA polymerase II transcription subunit 23): (allele) WBPaper00026735
- T23G7.2 (Calcineurin-like phosphoesterase domain-containing protein): (RNAi) WBPaper00013412

Further genes annotated to more specific terms (215):
ada-2, adss-1, AH10.10, AH10.4, ajm-1, apc-11, arl-5, arp-6, arx-5, asb-1, ash-2, athp-2, bec-1, C09G4.4, C32F10.4, C33D12.17, C37F5.2, C47D12.2, C49A1.11, cam-2, ccar-1, cdc-42, cdk-8, cdt-2, ceh-10,
ceh-20, ceh-31, cfp-1, chp-1, cids-1, cids-2, cki-2, cpf-1, cpf-2, cpsf-1, cpsf-2, cpsf-4, crn-2, cth-2, dcp-66, dep-1, die-1, din-1, dli-1, dpy-22, dpy-30, dve-1, eff-1, efl-1, efl-2,
egl-43, ekl-4, elac-2, elk-2, epc-1, epi-1, eps-8, eya-1, F01G12.t1, F31E3.2, fbf-1, fbf-2, gei-4, gfl-1, gld-1, gldi-8, glp-1, gtbp-1, gut-2, H39E23.2, H39E23.3, ham-3, hcf-1, hda-1, hecd-1,
hmg-1.2, hpl-2, htz-1, isw-1, K01G5.13, let-19, let-418, let-504, let-526, lin-13, lin-18, lin-2, lin-29, lin-35, lin-36, lin-37, lin-39, lin-40, lin-41, lin-52, lin-53, lin-54, lin-61, lin-65, lin-7,
lin-9, lon-2, lsm-4, lst-2, lst-4, M03C11.3, mab-21, mdt-6, mep-1, mes-2, mes-3, mes-4, mes-6, met-1, met-2, mig-2, mpk-1, mrg-1, mys-1, mys-4, nekl-2, nfya-1, noah-1, nol-58, nono-1,
npa-1, nrd-1, nurf-1, orc-2, osm-11, pap-1, par-1, par-2, par-3, pas-5, pash-1, pbrm-1, pfd-4, phf-15, pitr-1, pkc-3, pole-3, pole-4, polq-1, pop-1, prp-8, puf-8, rbbp-5, rbr-2, ref-1,
rom-1, rpb-11, rpn-10, rpn-12, rsp-6, rsr-2, sams-3, sdc-2, sel-2, set-16, sin-3, sma-4, smo-1, snr-1, snr-2, snr-3, snr-4, snr-5, snr-6, snr-7, sod-1, sod-4, sop-3, spd-2, sptl-1,
srf-4, srf-8, srf-9, srrt-1, ssb-1, stu-15, sumv-1, sumv-2, sur-7, T07E3.3, T27C4.7, tftc-3, tftc-5, tmem-17, trr-1, uba-2, ubc-9, unc-22, unc-64, unc-73, usp-46, usp-48, utx-1, vab-8, vav-1,
vps-72, W03G1.11, W05H5.2, wdr-5.1, wrt-4, wrt-7, Y111B2A.34, Y57G11C.56, zfp-1, zfp-3, zhit-1, zhit-3, ZK1127.3, ZK632.9, zyg-1

Phenotype: vulval cell induction increased
An excess number of vulval precursor cells receive an inductive signal leading to an increased number of VPCs adopting vulval fates compared to control animals.
Identifier: WBPhenotype:0000218
Parent terms: is a vulval cell induction variant
Child terms with annotated genes: multivulva (229)
